inositol trisphosphate phosphatase activity
Rattus norvegicus, Gene Ontology annotations

Catalysis of the reaction: myo-inositol trisphosphate + H2O = myo-inositol bisphosphate + phosphate.

Identifier: GO:0046030
Synonyms: IP(3) phosphatase activity; IP3 phosphatase activity
Parent terms: is a inositol phosphate phosphatase activity
Child terms with annotated genes: inositol-polyphosphate 5-phosphatase activity (10); inositol-1,3,4-trisphosphate 4-phosphatase activity (2)
Aspect: molecular function
Evidence codes: IBA biological aspect of ancestor; IEA electronic annotation; ISO sequence orthology; ISS sequence or structural similarity

Genes annotated directly (3):
- Inpp5j (inositol polyphosphate-5-phosphatase J): enables, IBA
- Inpp5k (inositol polyphosphate-5-phosphatase K): enables, IBA; IEA; ISO
- Minpp1 (multiple inositol-polyphosphate phosphatase 1): enables, ISS; ISO

Further genes annotated to more specific terms (10):
Inpp4a, Inpp4b, Inpp5a, Inpp5b, Inpp5d, Inpp5e, Inppl1, Ocrl, Synj1, Synj2
